Organism: Bos taurus
Source: Gene Ontology annotations
Aspect: cellular component
Evidence codes: IEA electronic annotation; ISS sequence or structural similarity

Genes annotated directly (8):
- ACTA1 (actin alpha 1, skeletal muscle): located in, ISS (part of mesenchymal stem cell)
- ACTA2 (actin alpha 2, smooth muscle): located in, ISS (part of mesenchymal stem cell)
- ACTC1 (actin alpha cardiac muscle 1): located in, ISS (part of mesenchymal stem cell)
- ACTG2 (actin gamma 2, smooth muscle): located in, ISS (part of mesenchymal stem cell)
- CXADR: located in, ISS
- RNF112 (ring finger protein 112): located in, ISS
- STEEP1 (STING1 ER exit protein 1): located in, IEA; ISS
- SYNDIG1 (synapse differentiation inducing 1): located in, ISS

Genes annotated directly: is active in, IEA (7):
- A0AAA9TJD5
- BLOC1S6 (biogenesis of lysosomal organelles complex 1 subunit 6)
- BMPR2 (bone morphogenetic protein receptor type 2)
- PIP4K2A (phosphatidylinositol-5-phosphate 4-kinase type 2 alpha)
- SCN11A (sodium voltage-gated channel alpha subunit 11)
- SYN1 (synapsin I)
- WNK4 (WNK lysine deficient protein kinase 4)

Genes annotated directly: located in, IEA (27):
SLC2A13 CALB1 NF2 HSPA1L GSK3B PLXND1 ZPBP2 TMEM132E TUBB MAPK8IP1 IL6ST EVX1 GNAI2 PARK7 CCT3 GNG3 CCT2 PACRG CCT7 HDAC6 FYN MAP2 CD200 CCT4 TCP1
CCT5 WDR47

Further genes annotated to more specific terms (190):
TMPRSS11C, FLRT1, SIRT2, MME, MAPK8IP2, GLRA1, MYO6, RCVRN, NEURL1, TAC1, UBXN2A, SLC1A1, ATP13A2, S100B, SEZ6L2, CREB3, PPP1R1B, ATP1A2, PRPH, SLC6A2, ATOH7, CPNE5, KIF5C, TANC1, SCN1A,
KCNC1, PTPRS, CIB1, SEZ6L, CPLX2, INPP5F, SLC22A3, RACK1, PENK, CACNA1A, ASCL1, PTPRN, DNER, RTN4, SORCS2, CNTF, NDEL1, HSP90AA1, KCNK1, SMN2, KCNB1, CRIPT, MAST1, SARM1, CNTN2,
MYO1D, P2RX6, CARTPT, PMM1, CRMP1, MAP1B, SNCA, SHTN1, COBL, BRINP1, KCNN1, CIB3, G3BP1, TH, GAP43, NCDN, SLC4A8, CADM2, SLC12A5, STAU2, DENND1A, ROGDI, ARHGEF2, SLC1A3, ERMN,
SYAP1, SOD1, LOC538810, SEMA4F, SLC4A10, VPS13A, CDK5R1, PJVK, KCNH1, EPHB2, KCNN3, APP, STRN, SERPINI1, POLR2M, ATP7A, KCND2, CPNE6, MAP1S, TBC1D24, KCNQ1, CPLX1, ZC4H2, DSCAM, SLC12A2,
TMEM50A, GNA12, LRRK2, CHRNA7, RAPGEF2, SRD5A2, ANG, RTN4RL2, SRR, CIB2, TUBB3, KCND1, CDK5, NPPA, STRN3, ELOVL5, HCFC1, CTNND2, GAL, PDYN, SNCG, ASTN2, RTN4R, TUBB4A, OPRM1,
SKOR1, SPTBN4, SCN1B, ALCAM, SLC6A3, DAB2IP, NRSN2, PICALM, NEUROG1, RTN4RL1, APOB, NGFR, SLC6A1, CRH, MAP1A, DHX36, ATP2B2, HDAC1, NAPEPLD, KCNB2, SNCB, L1CAM, FMR1, GPM6A, DIP2B,
TBX21, RGS8, SLC38A7, ASIC2, BRINP3, PDE1A, ELAVL4, SRD5A1, ADCYAP1, APOD, CACNA1C, PTK7, LRIT3, TMPRSS3, PDE1B, ATXN10, PNOC, MBP, TMEM100, AMIGO1, SEZ6, ZPR1, MUL1, UBB, SLC2A3,
AZIN2, TOP1, MYO10, SEPTIN14, KCNC3, DBNL, RAB1B, WDFY3, KLHL24, NAV2, KLHL14, S100A5, GRIN3B, ATP1A3, GHRH

GO term: cell body
The portion of a cell bearing surface projections such as axons, dendrites, cilia, or flagella that includes the nucleus, but excludes all cell projections.
Identifier: GO:0044297
Synonyms: cell soma
Parent terms: is a cellular anatomical structure
Child terms with annotated genes: neuronal cell body (199); cell body membrane (9)
